TUBA1A
Homo sapiens, miEAA, NPInter mature

microRNAs (54):
hsa-miR-1283, hsa-miR-195-3p, hsa-miR-516a-3p, hsa-miR-409-3p, hsa-miR-361-3p, hsa-miR-2115-3p, hsa-miR-615-3p, hsa-miR-664a-3p, hsa-miR-545-3p, hsa-miR-15b-3p, hsa-miR-1179, hsa-miR-153-3p, hsa-miR-193a-3p, hsa-miR-568, hsa-miR-330-3p, hsa-miR-335-3p, hsa-miR-383-5p, hsa-miR-146b-3p, hsa-miR-187-3p, hsa-miR-300, hsa-miR-1305, hsa-miR-339-3p, hsa-miR-15a-3p, hsa-miR-10b-3p, hsa-miR-1303,
hsa-miR-744-3p, hsa-miR-497-3p, hsa-miR-767-3p, hsa-miR-124-3p, hsa-miR-221-3p, hsa-miR-518c-3p, hsa-miR-16-1-3p, hsa-miR-381-3p, hsa-miR-516b-3p, hsa-miR-549a-3p, hsa-miR-100-3p, hsa-miR-670-3p, hsa-miR-6838-5p, hsa-miR-485-3p, hsa-miR-548v, hsa-miR-877-3p, hsa-miR-223-3p, hsa-miR-222-3p, hsa-miR-3065-3p, hsa-miR-424-3p, hsa-miR-655-3p, hsa-miR-324-3p, hsa-miR-10a-3p, hsa-miR-33a-3p, hsa-miR-758-3p,
hsa-miR-486-3p, hsa-miR-570-3p, hsa-miR-2278, hsa-miR-4307
